cellular monovalent inorganic cation homeostasis (GO:0030004)
Caenorhabditis elegans, WormEnrichr library GO Biological Process 2018

Set type: genes annotated to a Gene Ontology biological process

Genes (9):
pbo-4, catp-4, nkb-1, nkb-2, catp-2, nkb-3, catp-3, catp-1, eat-6
